phosphatidylinositol-4,5-bisphosphate 5-phosphatase activity
Macaca mulatta, Gene Ontology annotations

Catalysis of the reaction: 1-phosphatidyl-1D-myo-inositol 4,5-bisphosphate + H2O = 1-phosphatidyl-1D-myo-inositol 4-phosphate + phosphate.

Identifier: GO:0004439
Synonyms: PI(4,5)P2 5-phosphatase activity
Parent terms: is a phosphatidylinositol phosphate 5-phosphatase activity; is a phosphatidylinositol-4,5-bisphosphate phosphatase activity
Aspect: molecular function
Evidence codes: IBA biological aspect of ancestor; IEA electronic annotation

Genes annotated directly: enables, IEA; IBA (7):
- INPP5E (inositol polyphosphate-5-phosphatase E)
- INPP5K (inositol polyphosphate-5-phosphatase K)
- INPP5J (inositol polyphosphate-5-phosphatase J)
- SYNJ1 (synaptojanin 1)
- INPP5B (inositol polyphosphate-5-phosphatase B)
- OCRL (OCRL inositol polyphosphate-5-phosphatase)
- SYNJ2 (synaptojanin 2)
